Organism: Mus musculus
Source: CellMarker 2.0
Tissue: Spleen
Condition: normal

Marker genes (5):
- Cx3cr1 (C-X3-C motif chemokine receptor 1): experiment (PMID 33139915)
- Gzmb (granzyme B): experiment (PMID 33139915)
- Klrg: experiment (PMID 33139915)
- S1pr5 (sphingosine-1-phosphate receptor 5): experiment (PMID 33139915)
- Lgals1 (lectin, galactose binding, soluble 1): experiment (PMID 33139915)

Cell type: Effector CD8+ T cell, Spleen
Cell Ontology: CL:0001050
Papers: Intravenous nanoparticle vaccination generates stem-like TCF1 + neoantigen-specific CD8 + T cells. Nature immunology 2020 (PMID 33139915)
